Organism: Homo sapiens
Source: Enrichr library Rare Diseases AutoRIF ARCHS4 Predictions
Set type: genes associated with a disease
Resource: https://amp.pharm.mssm.edu/geneshot/

Genes (200):
ABCD1, ABR, ACAP3, ACIN1, ADD1, AGAP3, AGPAT3, AKAP8L, AKT1, ANAPC2, ANKRD52, AP3D1, APP, ARAP1, ARHGAP31, ARHGAP35, ARHGEF10L, ARHGEF11, ARHGEF2, ARL8A, ATN1, ATRN, ATXN2L, ATXN7L3, B4GALT5,
BAG6, BTBD2, CALM3, CAMTA2, CCAR2, CD81, CDC42BPB, CHMP4B, CIC, CLCN7, CLIP2, CLPTM1, CLSTN3, CMTR1, CTIF, CTSZ, DAB2IP, DCTN1, DENND5A, DLG4, DNAJB2, DNAJC5, DNM2, DOT1L, DVL3,
DYNC1H1, ERF, EXOC7, FAM168A, FAM168B, FBRS, FBXL19, FURIN, GAA, GAK, GAS7, GDI1, GNAI2, GNB1, GNB2, GPR107, GRAMD1A, GRAMD4, GRINA, GRN, GSK3A, H6PD, HIRA, HTT, IGF2R,
INF2, INPPL1, INTS1, IQSEC1, ISY1-RAB43, KDM5C, LAMP1, LENG8, LRP1, LSS, MADD, MAFG, MAN2B1, MAN2C1, MAP4, MAP7D1, MAPK8IP3, MAPKAPK2, MEF2D, MEGF8, MGAT1, MGRN1, MINK1, MLLT1, MOGS,
MPRIP, MTSS2, MYO9B, NACC2, NCOR2, NDST1, NEURL4, NFE2L1, NISCH, NOP9, NUCB1, NUMA1, OGFR, PACSIN2, PBX2, PFKFB3, PHF2, PHRF1, PI4KA, PIP5K1C, PKD1, PLD3, PLEKHM2, PLEKHO2, PLXNB2,
PNPLA6, POLR2A, PPARD, PPP1R12C, PPP1R9B, PPP3R1, PPP6R2, PRKACA, PRR12, PRRC2A, PRRC2B, PSAP, PTPN23, RAB35, RAB5C, RALGDS, RAPGEF1, REXO1, RP11-958N24.1, RXRA, SBF1, SBNO2, SCAF1, SDF4, SEC16A,
SEPTIN9, SGSM2, SH3BP5L, SIN3B, SIRPA, SKI, SLC15A3, SLC38A10, SLC66A2, SMG5, SNRNP70, SPTAN1, SPTBN1, SRCAP, SREBF2, SRRM2, STK40, STRN4, SUPT6H, TAOK2, TBC1D2B, TBC1D9B, TFE3, TGOLN2, TIMP2,
TLN1, TMEM127, TMEM259, TMEM63B, TOLLIP, TOM1, TPCN1, TRAPPC10, TTYH3, UPF1, USF2, USP19, WBP2, WDR81, WDTC1, YWHAG, ZC3H7B, ZDHHC5, ZMIZ1, ZMIZ2, ZNF316, ZNF592, ZNF710, ZNF865, ZSWIM8

Set: Double cortex syndrome
